Set: Hansen's disease
Species: Homo sapiens
Database: Enrichr library Rare Diseases AutoRIF Gene Lists
Set type: genes associated with a disease
Resource: https://amp.pharm.mssm.edu/geneshot/

Genes (114):
ABO AGA APC APCS BAD C2 C3 CAD CASP1 CASP3 CASP8 CAST CCL2 CCR5 CD14 CD163 CD1A CD1B CD209 CD28 CD34 CD4 CD40 CD68 CD69
CD80 CD83 CD86 CFP CHIA CIC CRBN CRP CSF3R CXCL10 DAG1 DAP DHPS DST EHF EMB ERBB2 FAS FOXP3 GPI HLA-A HLA-B HLA-C HLA-DQB1 HLA-DRB1
HP ICAM1 IFNG IL10 IL12RB2 IL13 IL15 IL17C IL18 IL2 IL23R IL2RA IL4 IL6 INS ITCH KIT KIZ LACC1 LAT LEP LEPR LRRK2 LTA MAL
MALL MARS1 MIP MLEC MPO NGF NGFR NOD2 NOS2 NOTO NTM PACRG PALM PGP PIP POLE PRKN PTGS2 RAN RHO RIPK2 SELL SLC11A1 SMS SRI
STAT1 STH TF TG TGFB1 TLR1 TLR2 TLR4 TNF TNFSF15 TOP2A TST VDR VIT
